Met1-linked polyubiquitin deubiquitinase activity
Homo sapiens, Gene Ontology annotations

Catalysis of the hydrolysis of ubiquitin units from Met1-linked (or linear) polyubiquitin chains.

Identifier: GO:0061815
Synonyms: cysteine-type deubiquitinase activity, acting on linear ubiquitin; linear ubiquitin specific deubiquitinase activity; Met1 linkage specific DUB; ubiquitinyl hydrolase activity, acting on linear ubiquitin
Parent terms: is a cysteine-type deubiquitinase activity
Aspect: molecular function
Evidence codes: EXP inferred from experiment

Genes annotated directly (1):
- CYLD (CYLD lysine 63 deubiquitinase): enables, EXP PMID:26997266
